# FLEMMING BODY

Organism: Homo sapiens
Source: Enrichr library COMPARTMENTS Curated 2025
Set type: proteins located in a subcellular compartment
Resource: https://compartments.jensenlab.org/Search

Genes (22):
AGAP2, ARF6, CCDC66, CELF2, CEP55, CHAMP1, CHMP4C, DCDC1, FOXL2, IL16, IST1, KIF14, KIF23, MICAL3, NCAPG, NUP62, OR2A4, PDCD6IP, STK17B, USP3, VPS4A, VPS4B
